GO term: L-aspartate:2-oxoglutarate transaminase activity
Species: Xenopus tropicalis
Database: Gene Ontology annotations
Description: Catalysis of the reaction: L-aspartate + 2-oxoglutarate = oxaloacetate + L-glutamate.
Identifier: GO:0004069
Synonyms: L-aspartate:2-oxoglutarate aminotransferase activity
Parent terms: is a amino acid transaminase activity
Aspect: molecular function
Evidence codes: IBA biological aspect of ancestor; IEA electronic annotation

Genes annotated directly (2):
- got1 (glutamic-oxaloacetic transaminase 1): enables, IEA; IBA
- got2 (glutamic-oxaloacetic transaminase 2): enables, IBA
